Organism: Homo sapiens
Source: Harmonizome

## Rhesus glycoproteins mediate ammonium transport.
Genes: RHAG, RHBG, RHCG

## Hydrolysis of LPE
Genes: GPCPD1, PLA2G4C

## SMAC-mediated apoptotic response
Genes: CASP3, CASP7, CASP9, DIABLO, XIAP

## Utilization of Ketone Bodies
Genes: ACAT1, BDH1, OXCT1

## Telomere Extension By Telomerase
Genes: DKC1, NHP2, RUVBL1, RUVBL2, TERT, WRAP53

## C6 deamination of adenosine
Genes: ADAR, ADARB1

## Uptake and function of diphtheria toxin
Genes: CD9, EEF2, HBEGF, HSP90AA1, HSP90AB1, TXNRD1

## Histidine catabolism
The chemical reactions and pathways resulting in the breakdown of histidine, 2-amino-3-(1H-imidazol-4-yl)propanoic acid. (Gene Ontology, GO_0006548)
Genes: AMDHD1, FTCD, HAL, HDC, UROC1

## Sodium-coupled sulphate, di- and tri-carboxylate transporters
Genes: SLC13A1, SLC13A2, SLC13A3, SLC13A4, SLC13A5

## negative regulation of TCF-dependent signaling by DVL-interacting proteins
Genes: CCDC88C, CXXC4, DVL1, DVL2, DVL3

## Classical Kir channels
Genes: KCNJ12, KCNJ14, KCNJ2, KCNJ4

## phospho-PLA2 pathway
Genes: MAPK1, PLA2G4A

## Scavenging by Class H Receptors
Genes: APOB, SPARC, STAB1, STAB2

## AMPK inhibits chREBP transcriptional activation activity
Genes: MLXIPL, PRKAA2, PRKAB2, PRKAG2, STK11

## Activation of TRKA receptors
Genes: ADCYAP1, ADCYAP1R1, ADORA2A, NGF, NTRK1, NTRK2

## HCN channels
Genes: HCN1, HCN2, HCN3, HCN4

## Inhibition of HSL
Genes: AKT2, PDE3B

## Acetylation
Genes: NAT1, NAT2

## FGFR2b ligand binding and activation
Genes: FGF1, FGF10, FGF22, FGF3, FGF7, FGFR2

## Proline catabolism
The chemical reactions and pathways resulting in the breakdown of proline (pyrrolidine-2-carboxylic acid), a chiral, cyclic, nonessential alpha-amino acid found in peptide linkage in proteins. (Gene Ontology, GO_0006562)
Genes: ALDH4A1, PRODH

## Conjugation of benzoate with glycine
Genes: ACSM1, ACSM2B, GLYAT, GLYATL1, GLYATL2

## Activation of BMF and translocation to mitochondria
Genes: BMF, DYNLL2, MAPK8

## Transport of connexons to the plasma membrane
Genes: GJA1, GJB2

## Conjugation of phenylacetate with glutamine
Genes: ACSM1, ACSM2B

## Vitamin B1 (thiamin) metabolism
Genes: SLC19A2, SLC19A3, THTPA, TPK1

## Beta oxidation of octanoyl-CoA to hexanoyl-CoA
Genes: ACADM, ECHS1, HADH, HADHA, HADHB

## GABA A (rho) receptor activation
Genes: GABRR1, GABRR2, GABRR3

## IRS activation
Genes: DOK1, GRB10, INS, INSR, IRS1, IRS2

## Sperm:Oocyte Membrane Binding
Genes: CD9, IZUMO1, IZUMO2, IZUMO3, IZUMO4

## Localization of the PINCH-ILK-PARVIN complex to focal adhesions
Genes: ILK, ITGB1, PARVA, PXN


Collection: Reactome Pathways 2014
